Assembly Of The HIV Virion
Homo sapiens, miEAA, miRPathDB Reactome mature

microRNAs (20):
- hsa-miR-130a-3p
- hsa-miR-130b-3p
- hsa-miR-148a-3p
- hsa-miR-152-3p
- hsa-miR-18a-5p
- hsa-miR-301a-3p
- hsa-miR-301b-3p
- hsa-miR-331-3p
- hsa-miR-3666
- hsa-miR-378a-3p
- hsa-miR-4295
- hsa-miR-449a
- hsa-miR-454-3p
- hsa-miR-4797-5p
- hsa-miR-488-3p
- hsa-miR-615-3p
- hsa-miR-651-3p
- hsa-miR-653-5p
- hsa-miR-6716-5p
- hsa-miR-6730-5p
